Organism: Danio rerio
Source: FishEnrichr library GO Cellular Component 2018
Set type: genes annotated to a Gene Ontology cellular component

Genes (21):
- chrna1 (cholinergic receptor nicotinic alpha 1 subunit)
- chrna2a (cholinergic receptor nicotinic alpha 2a subunit)
- chrna3 (cholinergic receptor, nicotinic, alpha 3)
- chrna4b (cholinergic receptor, nicotinic, alpha 4b)
- chrna5 (cholinergic receptor, nicotinic, alpha 5)
- chrna6 (cholinergic receptor, nicotinic, alpha 6)
- chrna7a (cholinergic receptor nicotinic alpha 7 subunit)
- chrnb1 (cholinergic receptor nicotinic beta 1 subunit)
- chrnb1l (cholinergic receptor, nicotinic, beta 1 (muscle) like)
- chrnb2 (cholinergic receptor, nicotinic, beta 2)
- chrnb3a (cholinergic receptor nicotinic beta 3 subunit a)
- chrnb3b (cholinergic receptor nicotinic beta 3 subunit b)
- chrnb4 (cholinergic receptor nicotinic beta 4 subunit)
- chrnb5a (cholinergic receptor, nicotinic, beta 5a)
- chrnb5b (cholinergic receptor, nicotinic, beta 5b)
- chrnd (cholinergic receptor nicotinic delta subunit)
- chrne (cholinergic receptor, nicotinic, epsilon)
- chrng (cholinergic receptor, nicotinic, gamma)
- LOC101882451 (neuronal acetylcholine receptor subunit alpha-7)
- si:ch211-39a7
- si:ch73-380n15

Gene list: acetylcholine-gated channel complex (GO:0005892)
